Cell type: Hepatocellular cell, Liver
Species: Mus musculus
Database: CellMarker 2.0
Papers: Temporal analyses of postnatal liver development and maturation by single-cell transcriptomics. Developmental cell 2022 (PMID 35134346)
Tissue: Liver
Condition: normal

Marker genes (8):
- H19 (H19, imprinted maternally expressed transcript): experiment (PMID 35134346)
- Cdh3 (cadherin 3): experiment (PMID 35134346)
- Cd24a (CD24a antigen): experiment (PMID 35134346)
- Cyp2e1 (cytochrome P450, family 2, subfamily e, polypeptide 1): experiment (PMID 35134346)
- Afp (alpha fetoprotein): experiment (PMID 35134346)
- Glul (glutamate-ammonia ligase): experiment (PMID 35134346)
- Ahsg (alpha-2-HS-glycoprotein): experiment (PMID 35134346)
- Cyp2f2 (cytochrome P450, family 2, subfamily f, polypeptide 2): experiment (PMID 35134346)
